Organism: Homo sapiens
Source: CellMarker 2.0
Tissue: Left lobe
Condition: Hepatocellular Cancer

Marker genes (3):
- ISL1 (ISL LIM homeobox 1): experiment (PMID 32205176)
- PDX1 (pancreatic and duodenal homeobox 1): reported as IPF1; experiment (PMID 32205176)
- FOXA2 (forkhead box A2): experiment (PMID 32205176)

Cell type: Embryonic cell, Left lobe, Hepatocellular Cancer
Papers: Multi-omics Analysis of Primary Cell Culture Models Reveals Genetic and Epigenetic Basis of Intratumoral Phenotypic Diversity. Genomics, proteomics & bioinformatics 2020 (PMID 32205176)
